retinitis pigmentosa 105
Homo sapiens, Alliance of Genome Resources disease annotations

A retinitis pigmentosa that is charaterized by onset of night blindness and/or loss of peripheral vision in adolescence and that has material basis in heterozygous mutation in the RNU6-8 gene on chromosome 14q12.

Identifier: DOID:0051096
Parent terms: is a autosomal dominant disease; is a retinitis pigmentosa
Evidence codes: IAGP association of genotype and phenotype

Associated genes (1):
- RNU6-8 (RNA, U6 small nuclear 8): implicated, IAGP
